# EVX1 (even-skipped homeobox 1)

Organism: Homo sapiens
Source: ChEA3 tissue library, colon
Content: genes co-expressed with the factor in samples of this tissue

Co-expressed genes (300):
APOOP2, PRYP3, PRYP1, RP11-1046B16.1, SP3P, DMRTA2, ASCL5, RP11-357E16.1, AC016717.1, RP11-1223D19.5, NQO1, CST1, TBX3, HOXA13, OR5H5P, RBMY2JP, TMEM52B, OR1F1, LINC03040, AP1S1, ODAM, ZFP57, H2BC3, DNM1P38, ASIC5,
RP11-388E23.3, COX6A1P3, RHOBTB3, ISM1, PPBPP2, TMPRSS13, KRTAP5-6, RP4-641G12.3, PKM, WDR77, DHFR, TNNC1, RP11-529I21.2, USP17L13, RPS15AP32, GAPDH, MAGEA11, IL33, RP11-46B11.2, EPRS1, TRIB3, SAMD5, GPSM2, PLA2G4A, RAB27B,
CST2, FOXA1, GSTM3, RP11-91K8.2, LBR, MMP24, CKS1BP3, SULT1C3, FDPS, TSEN15, RP11-146F11.3, OR7E116P, PHGDH, TMEM31, SRMS, MBIP, NDFIP2, PRDX2, TLX1, ARHGAP32, HOXA10, CDCA4P4, ME1, INTS7, TRMT6,
SNCAIP, RITA1, DNASE1L2, PAX9, RP11-697E2.12, RP11-798K23.3, TDGP1, ADAM20P3, YARS1, AC243587.1, HMGN2P5, HOXB3, SLCO1B3, ASCL2, RP11-645C24.4, TNS4, MSMO1, ALG1L1P, IL36RN, AZGP1P1, HDGF, CCNO, MAL2, SUCO, BZW2,
AC016772.4, FAM171B, CYP4F23P, RP11-69L16.6, IQANK1, EGF, MACROH2A1, EIF2S2, RP11-29H23.7, AC000111.5, ALDH3B2, VDAC1, IFT25, SLC6A20, CTC-308K20.4, AC112229.6, VSTM2L, POLR1H, TJP2, RAD51AP2, LBX2, DHCR24, AGAP14P, AC068279.3, GREP1,
TDG, ANP32AP1, TAX1BP1, FAM187A, SETD6P1, FEZF1, CTD-2278B20.1, GARS1, RP11-48O20.5, RIOX1, C8orf33, DAMA-236L13.19, GPT2, BCAN, RP11-498D10.8, PRTFDC1, GPRC6A, SEMG1, MANEAL, PI4K2B, GJC3, RP11-299J3.6, PRB3, LACTB2, RP11-309L24.4,
RP11-80N2.2, ABCB10, LAGE3P1, ECT2, MYADML2, SUPT4H1, RP11-564D11.3, AC000111.4, UCHL3, DESI1, RPS2, PIGHP1, PTCHD3P3, RP11-496H1.1, TG, NBPF4, RPL23AP64, OR2AG2, ZNF761, TBCE, AC009237.16, CADPS, IFT70B, POLR1D, PSMD5,
SNRPCP2, CTH, DCST1, JMJD4, STX3, TMEM260, IQGAP3, RAN, R3HDML, TEX12, OR2C3, TMEM139, RP11-281B1.2, AC013268.3, LENEP, SPTLC1P1, MRPS35, PERP, SERP2, ABHD2, PSAT1, SLC25A1P5, PSPH, ALG10, BRI3BP,
SLC25A24P1, OR7E13P, ERICH2, GTF3C2, POF1B, BMS1P17, AC098826.5, IL37, RHBDL1, CDIPTOSP, CD46, SQLE, NEK2, USP17L17, ALDH3A1, BEND3P1, RP5-862P8.2, CTC-459F4.6, COX7A2L, SRP9, ZNF663P, TARS1, IPMK, ALX3, IL9RP3,
EML2, ZDHHC20, GCSHP5, CA3, PTGES3P4, FUT4, PRSS23, FAM86HP, ZNF391, SHLD2, RIPPLY1, UBE2E1, RP11-894J14.5, ALPP, TRIM17, YOD1, DAP3, MRPL3, RP11-761N21.2, RPL7P42, RP11-551L14.8, AC112229.1, THAP10, RP11-146B14.1, SLC30A5,
ABITRAM, MRPL42P4, GRPEL2, RP11-265D19.6, RP5-875O13.6, MCCC2, CCDC192, MICD, H2BC10, CCDC183, FAM27B, HMGB1, CYP51A1, AC007326.1, GJA9, CLPSL1, CATSPERZ, CYCSP2, LYPLAL1, RP11-15H20.8, SLC38A8, ACOT1, ACKR5, CALR4P, RP11-56H7.2,
PPM1H, RP11-805F19.4, AGGF1P2, FAM86B3P, CPSF1P1, HMGN1, SNX5, IDH1, C1orf105, GART, CTB-20D2.1, AC004840.8, ZNF670, KLRA1P, H3C3, AC009238.8, MOCOS, PNRC2, SACK1A, RP4-533D7.3, RP11-727A23.1, ZNF140, SYT7, PYGB, RP11-467J12.4
